4'-Methoxyflavone
Homo sapiens, DSigDB

Evidence: ChEMBL activity

Targets (7):
- ATAD5 (ATPase family AAA domain containing 5): Potency 20587.8 nM
- CYP3A4 (cytochrome P450 family 3 subfamily A member 4): Potency 1995.3 nM
- HSD17B10 (hydroxysteroid 17-beta dehydrogenase 10): Potency 1000.0 nM
- NLRP3 (NLR family pyrin domain containing 3): IC50 31000.0 nM; IC50 5400.0 nM
- NPC1 (NPC intracellular cholesterol transporter 1): Potency 2511.9 nM
- RAB9A (RAB9A, member RAS oncogene family): Potency 1995.3 nM
- SMN1; SMN2: Potency 10000.0 nM
